Organism: Homo sapiens
Source: Enrichr library DSigDB
Set type: genes related to a drug: targets, kinase assay hits, perturbation signatures and literature links
Resource: http://tanlab.ucdenver.edu/DSigDB/DSigDBv1.0/

Genes (31):
- APEX1 (apurinic/apyrimidinic endodeoxyribonuclease 1)
- CASP3 (caspase 3)
- CDT1 (chromatin licensing and DNA replication factor 1)
- CPM (carboxypeptidase M)
- CST3 (cystatin C)
- CYGB (cytoglobin)
- CYP1A2 (cytochrome P450 family 1 subfamily A member 2)
- CYP2B6 (cytochrome P450 family 2 subfamily B member 6)
- CYP2C19 (cytochrome P450 family 2 subfamily C member 19)
- CYP2C8 (cytochrome P450 family 2 subfamily C member 8)
- CYP2D6 (cytochrome P450 family 2 subfamily D member 6 (gene/pseudogene))
- CYP3A4 (cytochrome P450 family 3 subfamily A member 4)
- FLT3LG (fms related receptor tyrosine kinase 3 ligand)
- HK1 (hexokinase 1)
- HLP (hyperkeratosis lenticularis perstans)
- HRH2 (histamine receptor H2)
- IL10 (interleukin 10)
- IL4 (interleukin 4)
- IL6 (interleukin 6)
- LGMN (legumain)
- MPO (myeloperoxidase)
- NBEAL2 (neurobeachin like 2)
- PLXNA2 (plexin A2)
- POLK (DNA polymerase kappa)
- RYR1 (ryanodine receptor 1)
- SLC22A1 (solute carrier family 22 member 1)
- SLC22A2 (solute carrier family 22 member 2)
- SLC22A3 (solute carrier family 22 member 3)
- SLC25A20 (solute carrier family 25 member 20)
- SLC47A1 (solute carrier family 47 member 1)
- TNF (tumor necrosis factor)

Gene list: cimetidine BOSS
